# protein serine/threonine kinase activity (GO:0004674)

Organism: Caenorhabditis elegans
Source: WormEnrichr library GO Molecular Function GeneRIF
Set type: genes linked to the term through PubMed papers that mention both

Genes (15):
unc-14, mps-1, gck-3, unc-82, wnk-1, pptr-1, akt-1, ani-2, vab-8, eak-7, mbk-2, age-1, sad-1, unc-51, par-4
